# Protein_TIP60_20946988

Organism: Homo sapiens
Source: Harmonizome dataset ESCAPE Omics Signatures of Genes and Proteins for Stem Cells
Set type: PubMedID
Association: gene-PubMedID associations by PubMedID of publication reporting gene signature
Measurement: association by data aggregation

Genes (13):
ACTG2, ACTB, DMAP1, ING3, TRRAP, ACTG1, HDGF, EP400, BRD8, VPS72, LDHA, EPC1, EPC2

Study: PMID:20946988
